Organism: Drosophila melanogaster
Source: TFLink, small- and large-scale evidence

Targets (1):
- rho (rhomboid)

Transcription factor: sim (single-minded)
